# glycerol transmembrane transport

Organism: Macaca mulatta
Source: Gene Ontology annotations
Aspect: biological process
Evidence codes: IBA biological aspect of ancestor; IEA electronic annotation

The directed movement of glycerol across a membrane. Glycerol is 1,2,3-propanetriol, a sweet, hygroscopic, viscous liquid, widely distributed in nature as a constituent of many lipids.

Genes annotated directly (2):
- AQP11 (aquaporin 11): involved in, IEA
- AQP2 (aquaporin 2): involved in, IEA

Genes annotated directly: involved in, IBA; IEA (4):
- AQP10 (aquaporin 10)
- AQP3 (aquaporin 3)
- AQP7 (aquaporin 7)
- AQP9 (aquaporin 9)

Identifier: GO:0015793
Parent terms: is a polyol transmembrane transport; is a carbohydrate transmembrane transport
